ALLSIL
Homo sapiens, Harmonizome dataset CCLE Cell Line Gene Mutation Profiles

Human T cell leukemia established from the peripheral blood of a 17-year-old man with T cell acute lymphoblastic leukemia, T-ALL. (BRENDA Tissue and Enzyme Source Ontology, BTO_0005360)

Set type: cell line
Association: gene-cell line associations by mutation of gene in cell line
Measurement: gene mutation by hybrid capture sequencing

Genes (73):
ETV1, ILK, SMURF2, NEK3, NR1H2, EPHA6, PAX5, YES1, NCAM1, PSKH1, VEGFC, MAP4K1, EIF4E, KALRN, ERBB3, CREB3L2, ARID1A, PPP3R1, CAMK2A, MLLT3, C1QTNF12, IGF1R, ERBB4, CEP43, PRKAA2,
AKAP12, MAPK14, SPEN, WNK1, CLTCL1, MGA, FLI1, GSK3A, MAP3K14, ADAM17, ADAM28, BCR, CHD9, DYRK1A, MAML3, TAF1L, ALPK2, CDC42BPA, KIAA1549, NPR1, PRKDC, CIT, FN1, MAP3K1, GUCY2C,
GRIA3, TCF21, TP63, HNF1A, NOTCH1, TSC2, MAP3K11, ITPR2, LRRC7, KLK7, PIK3C2G, ROBO2, MAPKAPK3, CTDSPL, ADAM29, LMTK1, TTN, TPM3, FANCC, FANCD2, MAPKBP1, CAD, PLD1
